Organism: Saccharomyces cerevisiae S288C
Source: Saccharomyces Genome Database phenotype annotations

Genes whose perturbation gives this phenotype (34):
- YOR1 (ATP-binding cassette transporter YOR1): null, heterozygous diploid, systematic mutation set PMID:24360837; null, homozygous diploid, systematic mutation set PMID:24360837
- VMA10 (H(+)-transporting V1 sector ATPase subunit G): null, heterozygous diploid, systematic mutation set PMID:24360837
- VMA11 (H(+)-transporting V0 sector ATPase subunit c'): null, heterozygous diploid, systematic mutation set PMID:24360837
- DID2 (Did2p): null, homozygous diploid, systematic mutation set PMID:24360837
- THS1 (threonine--tRNA ligase THS1): null, heterozygous diploid, systematic mutation set PMID:24360837
- STV1 (H(+)-transporting V0 sector ATPase subunit a): null, heterozygous diploid, systematic mutation set PMID:24360837
- VAM10 (Vam10p): null, homozygous diploid, systematic mutation set PMID:24360837
- MIT1 (Mit1p): null, homozygous diploid, systematic mutation set PMID:24360837
- YNL190W (uncharacterized protein): null, heterozygous diploid, systematic mutation set PMID:24360837
- YPR089W (uncharacterized protein): null, homozygous diploid, systematic mutation set PMID:24360837
- YPR170C: null, heterozygous diploid, systematic mutation set PMID:24360837
- LAF1 (Laf1p): null, homozygous diploid, systematic mutation set PMID:24360837
- VPS501 (sorting nexin family protein): null, heterozygous diploid, systematic mutation set PMID:24360837
- INP53 (phosphatidylinositol-3-/phosphoinositide 5-phosphatase INP53): null, homozygous diploid, systematic mutation set PMID:24360837
- OPI8 (Dubious open reading frame; unlikely to encode a functional protein, based on available experimental and comparative sequence data; partially overlaps verified gene DID2/YKR035W-A): null, homozygous diploid, systematic mutation set PMID:24360837
- HRB1 (mRNA-binding protein): null, heterozygous diploid, systematic mutation set PMID:24360837
- VPS5 (sorting nexin 1): null, homozygous diploid, systematic mutation set PMID:24360837
- VMA4 (H(+)-transporting V1 sector ATPase subunit E): null, heterozygous diploid, systematic mutation set PMID:24360837
- YCL007C: null, heterozygous diploid, systematic mutation set PMID:24360837
- VMA7 (H(+)-transporting V1 sector ATPase subunit F): null, heterozygous diploid, systematic mutation set PMID:24360837
- SNF7 (ESCRT-III subunit protein SNF7): null, heterozygous diploid, systematic mutation set PMID:24360837
- IPT1 (inositolphosphotransferase): null, heterozygous diploid, systematic mutation set PMID:24360837; null, homozygous diploid, systematic mutation set PMID:24360837
- VPS30 (beclin 1): null, homozygous diploid, systematic mutation set PMID:24360837
- VPS60 (Vps60p): null, homozygous diploid, systematic mutation set PMID:24360837
- SET6 (Set6p): null, heterozygous diploid, systematic mutation set PMID:24360837
- YOR331C: null, heterozygous diploid, systematic mutation set PMID:24360837
- RPN13 (proteasome regulatory particle lid subunit RPN13): null, heterozygous diploid, systematic mutation set PMID:24360837
- STB2 (Stb2p): null, heterozygous diploid, systematic mutation set PMID:24360837
- CLC1 (clathrin light chain CLC1): null, heterozygous diploid, systematic mutation set PMID:24360837
- MRF1 (Mrf1p): null, heterozygous diploid, systematic mutation set PMID:24360837
- PHB1 (prohibitin subunit PHB1): null, heterozygous diploid, systematic mutation set PMID:24360837
- VPS52 (Vps52p): null, heterozygous diploid, systematic mutation set PMID:24360837
- ERG25 (methylsterol monooxygenase): null, heterozygous diploid, systematic mutation set PMID:24360837
- VMA3 (H(+)-transporting V0 sector ATPase subunit c): null, heterozygous diploid, systematic mutation set PMID:24360837

Phenotype: resistance to chemicals: decreased (elaiophylin)
Parent terms: is a resistance to chemicals: decreased
